Relations of Homo sapiens FAM117B in curated interaction databases, through Pathway Commons

FAM117B interacts with AGR2 (IntAct/BioGRID) [PMID 32296183]; ALDH16A1 (IntAct/BioGRID) [PMID 28514442, 33961781]; ASS1 (BioGRID) [PMID 33961781]; ATP5PB (IntAct) [PMID 32814053]; BAG6 (IntAct) [PMID 32814053]; BANP (IntAct/BioGRID) [PMID 25416956, 31515488, 32296183]; CTNNB1 (BioGRID) [PMID 35271311]; DCAF7 (IntAct/BioGRID) [PMID 27173435, 33961781, 35271311]; DDX39A (BioGRID) [PMID 32393512]; DNAJB6 (IntAct) [PMID 32814053]; DR1 (IntAct) [PMID 32814053]; DYNLL1 (IntAct/BioGRID) [PMID 26496610, 27173435, 28514442, 32296183, 33961781, 35271311]; DYNLL2 (IntAct/BioGRID) [PMID 27173435, 32296183, 33961781, 35271311]; DYRK1A (IntAct/BioGRID) [PMID 23602568, 28514442, 30773093, 31024071, 33961781, 35271311]; DYRK1B (IntAct/BioGRID) [PMID 23602568, 28514442, 32707033, 33961781]; ELAVL1 (BioGRID) [PMID 19322201]; FLNA (IntAct) [PMID 32814053]; FNTA (IntAct/BioGRID) [PMID 28514442, 33961781]; FNTB (IntAct/BioGRID) [PMID 26186194, 28514442, 33961781]; GAPDHS (IntAct/BioGRID) [PMID 28514442, 33961781]; GPC5 (IntAct) [PMID 32814053]; GTF3C3 (IntAct) [PMID 32814053]; HNRNPL (BioGRID) [PMID 28611215]; HSPB1 (IntAct) [PMID 32814053]; ICAM5 (IntAct) [PMID 32814053].
FAM117B interacts with IMMP1L (IntAct/BioGRID) [PMID 28514442, 33961781]; KEAP1 (IntAct/BioGRID) [PMID 23382044, 25416956, 32296183, 36719368]; KIF1B (IntAct) [PMID 32814053]; KLF11 (IntAct) [PMID 32814053]; MAT2A (IntAct) [PMID 32814053]; MYC (IntAct) [PMID 21150319]; NEDD1 (BioGRID) [PMID 23443559]; NRBP1 (IntAct/BioGRID) [PMID 28514442, 33961781]; PIAS4 (IntAct) [PMID 32814053]; PNMA2 (IntAct/BioGRID) [PMID 28514442, 33961781]; PRKN (IntAct) [PMID 32814053]; PRPS1 (IntAct) [PMID 32814053]; PSMC3 (IntAct/BioGRID) [PMID 26186194, 28514442, 33961781]; RNF11 (IntAct) [PMID 32814053]; RNF20 (BioGRID) [PMID 35271311]; S100A2 (BioGRID) [PMID 33961781]; SFN (IntAct/BioGRID) [PMID 15778465, 36931259]; SHMT2 (BioGRID) [PMID 22658674]; STAT3 (IntAct/BioGRID) [PMID 25814554]; TARDBP (IntAct) [PMID 32814053]; TNKS (IntAct/BioGRID) [PMID 28514442, 33961781]; TNKS2 (IntAct/BioGRID) [PMID 28514442, 33961781]; TSC22D2 (IntAct/BioGRID) [PMID 28514442, 33961781]; TSC22D3 (IntAct/BioGRID) [PMID 28514442, 33961781]; VIRMA (BioGRID) [PMID 29507755].
FAM117B interacts with WFS1 (IntAct) [PMID 32814053]; YWHAB (IntAct/BioGRID) [PMID 28514442, 33961781, 36931259]; YWHAE (IntAct/BioGRID) [PMID 31980649, 36931259]; YWHAG (IntAct/BioGRID) [PMID 28514442, 33961781, 35271311, 36931259]; YWHAH (IntAct/BioGRID) [PMID 28514442, 33961781, 35271311, 36931259]; YWHAQ (IntAct/BioGRID) [PMID 28514442, 33961781, 36931259]; YWHAZ (IntAct/BioGRID) [PMID 28514442, 33961781, 36931259].